microRNA set: GO0060412 ventricular septum morphogenesis
Species: Mus musculus
Database: miEAA, miRWalk GO mature

microRNAs (19):
- mmu-miR-30e-5p
- mmu-miR-122-5p
- mmu-miR-181a-5p
- mmu-miR-23b-3p
- mmu-miR-146a-5p
- mmu-miR-9-5p
- mmu-miR-149-5p
- mmu-miR-340-5p
- mmu-miR-363-3p
- mmu-miR-130a-3p
- mmu-miR-137-3p
- mmu-miR-297a-5p
- mmu-miR-153-3p
- mmu-miR-15a-5p
- mmu-miR-7b-5p
- mmu-miR-124-3p
- mmu-miR-362-5p
- mmu-miR-34b-5p
- mmu-miR-34a-5p
